PD232566
Homo sapiens, Probes & Drugs

Targets (7):
- GAA (alpha glucosidase): biochemical pActivity 4.9
- MAPT (microtubule associated protein tau): biochemical pActivity 6.7
- NPC1 (NPC intracellular cholesterol transporter 1): biochemical pActivity 5.5
- RAB9A (RAB9A, member RAS oncogene family): biochemical pActivity 5.35
- RORC (RAR related orphan receptor C): biochemical pActivity 6.0
- SMN1 (survival of motor neuron 1, telomeric): biochemical pActivity 5.5
- TGR: biochemical pActivity 4.6
